Organism: Mus musculus
Source: Rat Genome Database disease ontology annotations
Evidence codes: IAGP association of genotype and phenotype; IMP mutant phenotype; ISO sequence orthology

Genes annotated directly (1):
- Afg3l2 (AFG3-like AAA ATPase 2): IAGP from MouseDO; IMP PMID:25485680; ISO from CTD; 7 more

Disease: spinocerebellar ataxia 28
An autosomal dominant cerebellar ataxia that is characterized by progressive ataxia, dysarthria, hyperreflexia, ophthalmoparesis, nystagmus and ptosis, and has material basis in mutation in the AFG3L2 gene.
Identifier: DOID:0050977
Synonyms: SCA28; spinocerebellar ataxia type 28
Parent terms: is a autosomal dominant cerebellar ataxia
